# 2-Methoxyestradiol

Organism: Homo sapiens
Source: Harmonizome dataset HMDB Metabolites of Enzymes
Set type: metabolite
Association: protein-metabolite associations by manual literature curation
Measurement: association by literature curation

Genes (20):
UGT2B11, UGT1A1, UGT1A9, UGT1A10, UGT1A3, PRMT3, UGT1A8, UGT1A7, UGT1A5, UGT2B17, UGT2B28, UGT2B4, UGT2A3, UGT2B7, UGT2B15, COMT, UGT1A6, UGT1A4, UGT2B10, UGT2A1

Link: http://www.hmdb.ca/metabolites/HMDB00405
